# RFX2 (regulatory factor X2)

Organism: Homo sapiens
Source: DoRothEA
Confidence scale: A (highest, curated) to E (lowest, predicted from motifs or co-expression)

Confidence C, positive mode of regulation (21):
BAIAP3, CFAP61, DPCD, ENDOV, ENKUR, IFT70B, KIAA0753, MAPK10, MAPRE2, MAPRE3, PACRGL, PDE4A, PICK1, POLL, POLRMT, PRKCG, STRN4, TBCEL, THAP10, TTC23L, TXNDC17
